Organism: Xenopus tropicalis
Source: Alliance of Genome Resources disease annotations
Evidence codes: IEA electronic annotation

Associated genes (1):
- eps8 (epidermal growth factor receptor pathway substrate 8): implicated via orthology, IEA based on EPS8 (Hsa)

Disease: autosomal recessive nonsyndromic deafness 102
An autosomal recessive nonsyndromic deafness that has material basis in mutation in the EPS8 gene on chromosome 12p12.
Identifier: DOID:0110463
Synonyms: autosomal recessive deafness 102; AUTOSOMAL RECESSIVE NONSYNDROMIC HEARING LOSS 102; DFNB102; EPS8-related condition
Parent terms: is a autosomal recessive nonsyndromic deafness
